Disease: developmental and epileptic encephalopathy 26
Species: Homo sapiens
Database: Rat Genome Database disease ontology annotations
Description: A developmental and epileptic encephalopathy characterized by onset in the first years of life of seizures, developmental delay, intellectual disability, poor speech, and behavioral abnormalities that has material basis in heterozygous mutation in the KCNB1 gene on chromosome 20q13.
Identifier: DOID:0080461
Synonyms: DEE26; early infantile epileptic encephalopathy 26; EIEE26; epileptic encephalopathy-26; KCNB1-related disorder
Parent terms: is a early infantile epileptic encephalopathy; is a autosomal dominant disease; is a developmental and epileptic encephalopathy
Evidence codes: IAGP association of genotype and phenotype; ISO sequence orthology

Genes annotated directly (2):
- IRF3 (interferon regulatory factor 3): IAGP from ClinVar PMID:25741868
- KCNB1 (potassium voltage-gated channel subfamily B member 1): IAGP from ClinVar; IAGP from OMIM; IAGP from ClinVar PMID:17576681; 6 more | exacerbates, ISO PMID:33132203 | susceptibility, IAGP PMID:28806457
